Oculogyric crisis
Homo sapiens, Human Phenotype Ontology gene annotations

An acute dystonic reaction with blepharospasm, periorbital twitches, and protracted fixed staring episodes. There may be a maximal upward deviation of the eyes in the sustained fashion. Oculogyric crisis can be triggered by a number of factors including neuroleptic medications.

Identifier: HP:0010553
Parent terms: is a Dystonia

Genes with this phenotype in their diseases (14):
- PTS (6-pyruvoyltetrahydropterin synthase): 6-pyruvoyl-tetrahydropterin synthase deficiency (ORPHA:13, occasional)
- TH (tyrosine hydroxylase): Autosomal recessive dopa-responsive dystonia (ORPHA:101150, frequent)
- DNM1L (dynamin 1L): DNM1L-related encephalopathy due to mitochondrial and peroxisomal fission defect (ORPHA:330050, occasional)
- ACTB (actin beta): developmental malformations-deafness-dystonia syndrome (OMIM:607371, 2/2)
- PCBD1 (pterin-4 alpha-carbinolamine dehydratase 1): Pterin-4 alpha-carbinolamine dehydratase deficiency (ORPHA:1578, frequent)
- SPR (sepiapterin reductase): dopa-responsive dystonia due to sepiapterin reductase deficiency (OMIM:612716, 1/2); Dopa-responsive dystonia due to sepiapterin reductase deficiency (ORPHA:70594, frequent)
- DDC (dopa decarboxylase): Aromatic L-amino acid decarboxylase deficiency (ORPHA:35708, frequent); aromatic L-amino acid decarboxylase deficiency (OMIM:608643, 11/11)
- SLC18A2 (solute carrier family 18 member A2): brain dopamine-serotonin vesicular transport disease (OMIM:618049, 1/1); Brain dopamine-serotonin vesicular transport disease (ORPHA:352649, very frequent)
- DNAJC12 (DnaJ heat shock protein family (Hsp40) member C12): hyperphenylalaninemia due to DNAJC12 deficiency (OMIM:617384, 1/6)
- SLC6A3 (solute carrier family 6 member 3): Infantile dystonia-parkinsonism (ORPHA:238455, frequent); classic dopamine transporter deficiency syndrome (OMIM:613135, 2/11)
- TSPOAP1 (TSPO associated protein 1): Autosomal recessive dopa-responsive dystonia (ORPHA:101150, frequent)
- ATP13A2 (ATPase cation transporting 13A2): Kufor-Rakeb syndrome (ORPHA:306674, frequent)
- WARS2 (tryptophanyl tRNA synthetase 2, mitochondrial): Infantile dystonia-parkinsonism (ORPHA:238455, frequent)
- GRIN1 (glutamate ionotropic receptor NMDA type subunit 1): neurodevelopmental disorder with or without hyperkinetic movements and seizures, autosomal dominant (OMIM:614254, 2/4); Bilateral generalized polymicrogyria (ORPHA:208447, occasional)
